# resistance to chemicals: increased (3-chloroalanine)

Organism: Saccharomyces cerevisiae S288C
Source: Saccharomyces Genome Database phenotype annotations

Genes whose perturbation gives this phenotype (2):
- LST8 (TOR complex subunit LST8): unspecified, classical genetics PMID:9409822
- SEC13 (GTPase-activating protein SEC13): conditional, classical genetics, permissive temperature (24°C), small increase in resistance relative to wt PMID:9409822

Parent terms: is a resistance to chemicals: increased
